# GTEx Muscle 20-29 vs 60-69

Organism: Homo sapiens
Source: Enrichr library GTEx Aging Signatures 2021
Set type: genes differentially expressed between older and younger samples
Resource: https://gtexportal.org/

Up-regulated or higher (250):
FEZF1-AS1, BDKRB1, KCNH8, LNCTAM34A, VCAM1, ARHGAP36, ADAMTS16, OCA2, CCN3, ADAMTS20, LINC01993, KY, MIR133A1HG, HPSE2, ABCB5, ALX4, LINC01497, SSC5D, VWA3B, ST8SIA2, BEX2, SAA1, STC1, BRINP1, GPR37,
BDKRB2, SACK1B, CUX2, RADX, CDHR5, PTGFR, NPNT, SEMA3A, NWD1, CHAD, IGDCC3, PRSS42P, WNT8B, PRKG2, AMY2A, FEZF1, LINC00629, ADAMTSL2, CHGB, C19orf81, C6, PNPLA3, PRR32, SAA4, GDA,
TAL2, TNMD, SLC44A5, GALNTL6, LINC02119, MROH5, NGFR, C10orf67, IL1RAPL1, GUCY1B2, ADAM12, SCIN, CELA3A, ONECUT2, LINC02502, LINC02408, EPS8L2, LOC101929470, PTGIR, MPZL2, MYBPH, PRG4, STEAP2, IL6, SP5,
SNAP91, GDNF, FAM238C, VEPH1, TNNT2, FNDC1, C8G, MED12L, NFIA-AS2, DUXAP8, CATSPERT, ARHGAP8, LINC02875, CDKN2A, IGSF1, TEKT3, CCL18, MFAP4, PSD2, PICART1, SCN5A, PIEZO2, PNMA8A, XDH, THBS4-AS1,
PCLO, GREM2, MYL4, RFX8, KRT16P6, LINC01460, CYP1B1, APLN, NHLH2, SOHLH2, HCN1, USP6, LINC01451, LMO3, ROBO2, UNC5B-AS1, VWCE, PTCHD4, COL11A1, TM4SF19, EDA2R, COL25A1, WSCD2, SYT14, ELAVL2,
TMEM119, MIR34AHG, VAT1L, LUM, DMBT1, IRX4, MYB, KRT80, LINC00589, SCAT8, CAPN8, ERBB3, FAM180B, OSTN, SCG2, LINC01124, CH25H, LINC01267, TRAM1L1, EPHA7, FCRLA, CILP2, NOTUM, ADCY8, CD28,
TAC3, CCSER1, TCEAL7, TAF7L, MS4A8, LINC01426, OR7M1P, SLC6A10P, DNAH11, PRSS46P, CYSLTR1, LTK, PGR, TPPP3, SFRP2, PRUNE2, ACTC1, LRTM1, ANAPC1P1, HSD52, SHISAL1, CCDC8, CDH2, C2, ALDH3A1,
SLC1A7, THBS4, RHBDL1, FRMD1, PCDH20, PYHIN1, CCDC63, SOX11, GJD2-DT, HTR7, IL31RA, CYS1, PURPL, MYMK, PCDH10, SPATA18, RN7SKP276, LOC400499, ERFE, KCNJ16, MYO3B, IRX6, EFCAB7, LOC100505664, FAM184B,
FGF6, LINC00707, MAFTRR, CCL13, MYH8, SOX3, CCDC178, COL20A1, TNC, ABCA13, ZDHHC22, BTNL8, GRIA2, GALNT5, LINC02110, COMP, FER1L6, AREG, PVALB, MYH3, CP, DRD4, MDFI, PSMA8, COL19A1,
UNC13C, LOC101928988, CCL8, PHF21B, GDF15, NUP62CL, FST, SCTR, TM4SF19-AS1, RPSAP44, LOC100507403, CYP26B1, CDKN2B-AS1, SPOCK3, FOXI2, SAA2, EGR2, CERKL, ADAMTS9-AS1, RHOXF1-AS1, CALCB, LINC02817, CPXM2, PDIA2, LINC01479

Down-regulated or lower (250):
RHOD, SERPINA3, BTN1A1, EDN3, ACTR3C, IGFN1, BLM, MAP3K9-DT, DNAJC28, LOC100506405, CLP1, KLF14, UBALD2, VSIG10L, PRRT3-AS1, TRIM63, USP38, H2BC7, CFAP95, FZD9, UBXN10, LOC101927745, DDN, CPVL, NPR3,
RAI1-AS1, CYP27C1, LITATS1, H2BC8, KIAA1671-AS1, OSBPL3, FAM171A1, ZNRF3-AS1, FAM181A-AS1, LINC00557, HK2, MBNL1-AS1, CASTOR2, FKBP5, SNX25P1, DAGLA, HES6, CLIC6, PDE6G, LRRIQ3, ZNF622, SOD2, ADAD2, LOC654780, LOC101927354,
KCTD21, RPL14P6, HYLS1, LINC02160, RPL7AP63, SLC29A4, LOC100507384, STK40, HEXIM2, ANKRD33B, XIST, SBK3, CLEC2L, ZNF816, DLGAP2-AS1, RPL27P5, KBTBD8, FBXO32, ARMC12, STAC2, H3C6, H2BC5, ACTRT3, C8orf82, FOXA3,
CCK, E2F3, WTAPP1, PPM1K-DT, AMFR, H4C5, AKR1C2, LGI3, NTSR2, RAB5IF, NDUFV1-DT, FOXJ1, CENPV, SULT1B1, GID4, LINC00652, LINC01235, HSD17B6, H2AC8, LINC01554, MAPRE3-AS1, FRMD3, MT2A, RNF157, KIF25,
GLRX, MON1A, MYLK4, HMGA1, EML6, MAPK6-DT, MYORG, LIAT1, DGAT2, H2BC11, NEU4, PSME2P4, LOC284379, PAQR9, SLC25A33, ECEL1, H2AC11, DPH3, TGM7, BHMT2, CMTM5, AKR1B10, GPS2P1, MATCAP2, NAV2-AS2,
TMEM81, CYP4B1, LPIN1, REP15, CNTF, SGO1-AS1, ZNF747-DT, LINC02388, DMRT2, CHAC2, CENPS, PLIN2, SERPINA5, KLF4P1, TP53TG3D, FABP3, C1orf198, TMEM102, BATF2, BLOC1S2, RPL7AP24, DCXR-DT, B4GALNT1, MTND1P23, ASB12,
ACACB, CEP19, FAM181A, GLULP1, LINC00967, SRXN1, FIGLA, SACK1C, ACSL1, TDH, OR7E46P, OSGIN1, CCDC197, H4C8, OPRD1, FOXN4, FRAT2, KBTBD11-OT1, ITGA8, LINC01620, ATP13A5, FCN3, SH2D6, MYH6, HTATIP2,
CCNE1, TMEM233, ZNF415, HMOX1, TUBA1C, FADS1, H2AC18, ECE2, C11orf52, SCRT1, RELT, HTR3A, PIERCE2, PPARA, MAP1LC3C, H1-2, SPIRE1, MILIP, H1-4, CYP4F11, SLC47A1, CYP4F22, LINC02610, STRADB, RIIAD1,
NINJ2, PIH1D2, SLC6A14, PPP1R14B-AS1, GBE1, CLEC4F, H2BC6, LINC01134, CENPN, MTFP1, SIRT4, RHOU, SLC38A1, DAAM2, PLIN5, DAAM2-AS1, GCLM, H2BC20P, IL34, LINC00691, ZBED10P, GTSE1-DT, RNF17, OR7D2, FABP7,
PAQR9-AS1, MRLN, AKR1C3, FICD, PGBD4, CIMIP2C, PAGE4, RPSAP11, TMC1, RPRML, SLC25A18, BARX2, RIMBP2, LINC02864, SBK2, SIX2, AKR1C1, EIF4EBP1, CYP1A1, GAS2L2, SETSIP, PRRG2, OR7E29P, PC, MMP3
